Phenotype: decreased CD4-positive, CD25-positive, alpha-beta regulatory T cell number
Species: Mus musculus
Database: Mouse Genome Informatics, Mammalian Phenotype annotations of single-gene genotypes
Description: a reduction in the number of the CD4-positive, CD25-positive T cell subset which regulates overall immune responses as well as the responses of other T cell subsets through direct cell-cell contact and cytokine release
Identifier: MP:0010169
Synonyms: decreased CD4-positive, CD25-positive, alpha-beta regulatory T lymphocyte number; decreased CD4-positive, CD25-positive, alpha-beta regulatory T-cell number; decreased CD4-positive, CD25-positive, alpha-beta regulatory T-lymphocyte number; decreased CD4-positive, CD25-positive, alpha-beta Treg number; reduced CD4-positive, CD25-positive, alpha-beta regulatory T cell number; reduced CD4-positive, CD25-positive, alpha-beta regulatory T lymphocyte number
Parent terms: is a decreased regulatory T cell number; is a decreased CD4-positive, alpha-beta T cell number; is a abnormal CD4-positive, CD25-positive, alpha-beta regulatory T cell number
Child terms with annotated genes: decreased memory CD4-positive, CD25-positive, alpha-beta regulatory T cell number (2)

Genes whose perturbation gives this phenotype (17):
- Il2 (interleukin 2): Il2<tm1Hor>/Il2<tm1Hor> PMID:16709807
- Foxp3 (forkhead box P3): Foxp3<sf>/Y PMID:12612578
- Gmds (GDP-mannose 4, 6-dehydratase): Gmds<tm1a(KOMP)Wtsi>/Gmds<tm1a(KOMP)Wtsi>
- Batf (basic leucine zipper transcription factor, ATF-like): Batf<tm1.1Ejt>/Batf<tm1.1Ejt> PMID:20421391
- Ikbkb (inhibitor of kappaB kinase beta): Ikbkb<em1Smoc>/Ikbkb<em1Smoc> PMID:33658989
- Card11 (caspase recruitment domain family, member 11): Card11<em1(IMPC)Ccpcz>/Card11<em1(IMPC)Ccpcz>
- Rasgrp1 (RAS guanyl releasing protein 1): Rasgrp1<m1Btlr>/Rasgrp1<m1Btlr>
- Ptpn6 (protein tyrosine phosphatase, non-receptor type 6): Ptpn6<m4Btlr>/Ptpn6<m4Btlr>
- Cd27 (CD27 antigen): Cd27<em1(IMPC)Ccpcz>/Cd27<em1(IMPC)Ccpcz>
- Zap70 (zeta-chain (TCR) associated protein kinase): Zap70<m5Btlr>/Zap70<m5Btlr>; Zap70<m6Btlr>/Zap70<m6Btlr>
- Cd38 (CD38 antigen): Cd38<em1(IMPC)Ccpcz>/Cd38<em1(IMPC)Ccpcz>
- Gm5148 (predicted gene 5148): Gm5148<em1(IMPC)Ccpcz>/Gm5148<+>
- Ikzf1 (IKAROS family zinc finger 1): Ikzf1<m1Btlr>/Ikzf1<m1Btlr>
- Itk (IL2 inducible T cell kinase): Itk<m2Btlr>/Itk<m2Btlr>
- Diaph1 (diaphanous related formin 1): Diaph1<m3Btlr>/Diaph1<m3Btlr>
- Elmo1 (engulfment and cell motility 1): Elmo1<M1Btlr>/Elmo1<M1Btlr>
- Themis (thymocyte selection associated): Themis<m3Btlr>/Themis<m3Btlr>

Further genes annotated to more specific terms (1):
- Duoxa2 (dual oxidase maturation factor 2)
